PMC6063915 F2
Homo sapiens, Enrichr library PFOCR Pathways 2023

Study: PMC6063915
Set type: genes read from a pathway figure of a published paper
Resource: https://pfocr.wikipathways.org/

Genes (24):
MVD, SQLE, DHCR24, ACAT1, PMVK, UBB, HMGCS1, NSDHL, EBP, PLK1, FDFT1, ACADM, HSD17B7, PPARA, CPT2, GGPS1, MVK, HMGCS2, EHHADH, RXRA, ACOX1, TM7SF2, LSS, LPL
